phytochelatin 2 import into vacuole
Candida parapsilosis CDC317, Gene Ontology annotations

The directed movement of phytochelatin 2 (PC2) into the vacuole. Phytochelatin 2 is a glutathione-related peptide composed of (gamma-Glu-Cys)n-Gly where n=2, and where the Glu and Cys residues are linked through a gamma-carboxylamide bond.

Identifier: GO:0036246
Synonyms: PC2 import into vacuole
Parent terms: is a oligopeptide transmembrane transport; is a phytochelatin import into vacuole
Aspect: biological process
Evidence codes: IEA electronic annotation

Genes annotated directly (1):
- YCF1 (ATP-binding cassette glutathione S-conjugate transporter): acts upstream of or within, IEA
